# GOBP_VESICLE_TRANSPORT_ALONG_MICROTUBULE

Organism: Mus musculus
Source: MSigDB 2026.2.Mm, GO biological process

vesicle transport along microtubule

Members (50):
- Ap3b1 (adaptor-related protein complex 3, beta 1 subunit)
- Ap3b2 (adaptor-related protein complex 3, beta 2 subunit)
- Ap3d1 (adaptor-related protein complex 3, delta 1 subunit)
- Ap3m1 (adaptor-related protein complex 3, mu 1 subunit)
- Ap3m2 (adaptor-related protein complex 3, mu 2 subunit)
- Ap3s1 (adaptor-related protein complex 3, sigma 1 subunit)
- Ap3s2 (adaptor-related protein complex 3, sigma 2 subunit)
- Bicdl1 (BICD family like cargo adaptor 1)
- Bicdl2 (BICD family like cargo adaptor 2)
- Bloc1s1 (biogenesis of lysosomal organelles complex-1, subunit 1)
- Bloc1s2 (biogenesis of lysosomal organelles complex-1, subunit 2)
- Bloc1s3 (biogenesis of lysosomal organelles complex-1, subunit 3)
- Bloc1s4 (biogenesis of lysosomal organelles complex-1, subunit 4, cappuccino)
- Bloc1s5 (biogenesis of lysosomal organelles complex-1, subunit 5, muted)
- Bloc1s6 (biogenesis of lysosomal organelles complex-1, subunit 6, pallidin)
- Borcs5 (BLOC-1 related complex subunit 5)
- Cln3 (CLN3 lysosomal/endosomal transmembrane protein, battenin)
- Cnih2 (cornichon family AMPA receptor auxiliary protein 2)
- Dtnbp1 (dystrobrevin binding protein 1)
- Dync1i1 (dynein cytoplasmic 1 intermediate chain 1)
- Fyco1 (FYVE and coiled-coil domain containing 1)
- Hap1 (huntingtin-associated protein 1)
- Htt (huntingtin)
- Kif13a (kinesin family member 13A)
- Kif13b (kinesin family member 13B)
- Kif16b (kinesin family member 16B)
- Kif1a (kinesin family member 1A)
- Kif1b (kinesin family member 1B)
- Kif1c (kinesin family member 1C)
- Kif28 (kinesin family member 28)
- Kif5a (kinesin family member 5A)
- Kif5b (kinesin family member 5B)
- Kif5c (kinesin family member 5C)
- Kifc1 (kinesin family member C1)
- Kifc2 (kinesin family member C2)
- Madd (MAP-kinase activating death domain)
- Map2 (microtubule-associated protein 2)
- Map2k1 (mitogen-activated protein kinase kinase 1)
- Mecp2 (methyl CpG binding protein 2)
- Nde1 (nudE neurodevelopment protein 1)
- Ndel1 (nudE neurodevelopment protein 1 like 1)
- Pafah1b1 (platelet-activating factor acetylhydrolase, isoform 1b, subunit 1)
- Prkcz (protein kinase C, zeta)
- Rab1a (RAB1A, member RAS oncogene family)
- Rasgrp1 (RAS guanyl releasing protein 1)
- Snapin (SNAP-associated protein)
- Stk11 (serine/threonine kinase 11)
- Sybu (syntabulin (syntaxin-interacting))
- Trak1 (trafficking protein, kinesin binding 1)
- Trim46 (tripartite motif-containing 46)

Exact source: GO:0047496
